GO term: caspase binding
Species: Canis lupus familiaris
Database: Gene Ontology annotations
Description: Binding to a caspase family protein.
Identifier: GO:0089720
Parent terms: is a protease binding
Aspect: molecular function
Evidence codes: IBA biological aspect of ancestor; IEA electronic annotation

Genes annotated directly (1):
- HSF4 (heat shock transcription factor 4): enables, IBA; IEA

Genes annotated directly: enables, IEA (5):
- FADD (Fas associated via death domain)
- CTSG (cathepsin G)
- RIOK3 (RIO kinase 3)
- BFAR (bifunctional apoptosis regulator)
- CASP4 (caspase 4, apoptosis-related cysteine peptidase)
